Organism: Mus musculus
Source: miEAA, TransmiR Transcription factors precursor

microRNAs (76):
mmu-mir-6418 mmu-mir-6998 mmu-mir-466q mmu-mir-7687 mmu-mir-7020 mmu-mir-761 mmu-mir-7073 mmu-mir-326 mmu-mir-6898 mmu-mir-106b mmu-mir-6979 mmu-mir-3082 mmu-mir-93 mmu-mir-6970 mmu-mir-7027 mmu-mir-6945 mmu-mir-7035 mmu-mir-3101 mmu-mir-1938 mmu-mir-343 mmu-mir-7088 mmu-mir-6943 mmu-mir-6971 mmu-mir-185 mmu-mir-6967-1
mmu-mir-7026 mmu-mir-6987 mmu-mir-101c mmu-mir-8114 mmu-mir-25 mmu-mir-5133 mmu-mir-132 mmu-mir-6907 mmu-mir-7116 mmu-mir-7024 mmu-mir-30c-1 mmu-mir-6957 mmu-mir-6910 mmu-mir-3473d mmu-mir-6974 mmu-mir-700 mmu-mir-6916 mmu-mir-6967-2 mmu-mir-7671 mmu-mir-12192 mmu-mir-342 mmu-mir-207 mmu-mir-8098 mmu-mir-6990 mmu-mir-497b
mmu-mir-7227 mmu-mir-7657 mmu-mir-1967 mmu-mir-3547 mmu-mir-3064 mmu-mir-30e mmu-mir-212 mmu-mir-8092 mmu-mir-5113 mmu-mir-5125 mmu-mir-6904 mmu-mir-484 mmu-mir-8107 mmu-mir-7008 mmu-mir-1960 mmu-mir-6541 mmu-mir-1898 mmu-mir-7646 mmu-mir-6996 mmu-mir-1964 mmu-mir-6391 mmu-mir-7660 mmu-mir-7a-1 mmu-mir-1955 mmu-mir-7682
mmu-mir-6948

microRNA set: Zbtb17
